# folic acid metabolic process

Organism: Arabidopsis thaliana
Source: Gene Ontology annotations
Aspect: biological process
Evidence codes: IEA electronic annotation

The chemical reactions and pathways involving folic acid, pteroylglutamic acid. Folic acid is widely distributed as a member of the vitamin B complex and is essential for the synthesis of purine and pyrimidines.

Genes annotated directly (1):
- THFS (10-formyltetrahydrofolate synthetase): involved in, IEA

Further genes annotated to more specific terms (3):
AT3G07270, emb1997, FOLB2

Identifier: GO:0046655
Synonyms: folate metabolic process; folate metabolism; folic acid metabolism; vitamin B9 metabolic process; vitamin B9 metabolism; vitamin M metabolic process
Parent terms: is a folic acid-containing compound metabolic process; is a dicarboxylic acid metabolic process
Child terms with annotated genes: folic acid biosynthetic process (3)
